# RP11-982M15.2

Organism: Homo sapiens
Source: miEAA, NPInter mature

microRNAs (4):
hsa-miR-129-2-3p, hsa-miR-129-5p, hsa-miR-542-3p, hsa-miR-758-3p
